# abnormal limb long bone morphology

Organism: Mus musculus
Source: Mouse Genome Informatics, Mammalian Phenotype annotations of single-gene genotypes
Further genes annotated only to more specific terms: 586

any structural anomaly of any of the several elongated bones of the extremities

Genes whose perturbation gives this phenotype (7):
- Col2a1 (collagen, type II, alpha 1): Col2a1<Lpk>/Col2a1<+> PMID:22028304; Col2a1<mc13>/Col2a1<mc13> PMID:25541700
- Cxxc5 (CXXC finger 5): Cxxc5<tm1Kych>/Cxxc5<tm1Kych> PMID:25633194
- Gdf5 (growth differentiation factor 5): Gdf5<bp-4J>/Gdf5<bp-4J>
- Grem1 (gremlin 1, DAN family BMP antagonist): Grem1<tm1Azun>/Grem1<tm1Azun> PMID:15201225
- Kat6b (K(lysine) acetyltransferase 6B): Kat6b<Gt(pKC199)1Pgr>/Kat6b<Gt(pKC199)1Pgr> PMID:21804188
- Phex (phosphate regulating endopeptidase homolog, X-linked): Phex<Ska1>/Phex<Ska1> PMID:12414538; Phex<Ska1>/Phex<+> PMID:12414538; Phex<Ska1>/Y PMID:12414538
- Sik3 (SIK family kinase 3): Sik3<tm1Htake>/Sik3<tm1Htake> PMID:22318228

Identifier: MP:0011504
Parent terms: is a abnormal limb bone morphology; is a abnormal long bone morphology
Child terms with annotated genes: abnormal radius morphology (85); abnormal tibia morphology (384); abnormal femur morphology (219); abnormal fibula morphology (58); abnormal metatarsal bone morphology (39); abnormal metacarpal bone morphology (37); abnormal ulna morphology (87); abnormal humerus morphology (96); abnormal phalanx morphology (85); camptomelia (5)
